Organism: Xenopus tropicalis
Source: Gene Ontology annotations
Aspect: molecular function
Evidence codes: IBA biological aspect of ancestor; IEA electronic annotation

Genes annotated directly (1):
- mlycd: enables, IEA; IBA

GO term: malonyl-CoA decarboxylase activity
Catalysis of the reaction: malonyl-CoA = acetyl-CoA + CO2.
Identifier: GO:0050080
Parent terms: is a carboxy-lyase activity
